# GO0007264 small gtpase mediated signal transduction

Organism: Homo sapiens
Source: miEAA, miRWalk GO mature

microRNAs (176):
hsa-miR-874-3p, hsa-miR-185-5p, hsa-miR-30c-2-3p, hsa-miR-320c, hsa-miR-15b-5p, hsa-let-7d-5p, hsa-miR-31-5p, hsa-miR-1-3p, hsa-miR-19b-3p, hsa-miR-339-5p, hsa-miR-100-5p, hsa-miR-622, hsa-miR-302b-3p, hsa-miR-181d-5p, hsa-miR-200a-3p, hsa-miR-92b-3p, hsa-miR-15b-3p, hsa-miR-331-3p, hsa-miR-22-5p, hsa-miR-421, hsa-miR-23b-3p, hsa-miR-196a-5p, hsa-miR-769-5p, hsa-let-7c-5p, hsa-miR-27a-3p,
hsa-miR-518b, hsa-miR-608, hsa-miR-133a-3p, hsa-miR-9-5p, hsa-miR-425-5p, hsa-miR-92a-3p, hsa-miR-155-5p, hsa-miR-320b, hsa-miR-296-3p, hsa-miR-137-3p, hsa-miR-33a-5p, hsa-miR-424-5p, hsa-miR-340-5p, hsa-miR-148b-3p, hsa-miR-124-3p, hsa-miR-372-3p, hsa-miR-214-3p, hsa-miR-101-3p, hsa-miR-26b-5p, hsa-miR-374b-5p, hsa-miR-211-5p, hsa-miR-30b-5p, hsa-miR-590-3p, hsa-miR-7-5p, hsa-miR-200b-3p,
hsa-miR-199a-3p, hsa-miR-26a-5p, hsa-miR-320a-3p, hsa-miR-24-3p, hsa-miR-1226-3p, hsa-miR-1225-3p, hsa-miR-22-3p, hsa-miR-423-3p, hsa-miR-337-3p, hsa-miR-197-3p, hsa-let-7g-5p, hsa-miR-744-5p, hsa-miR-760, hsa-miR-99a-3p, hsa-miR-375-3p, hsa-let-7e-5p, hsa-miR-28-5p, hsa-miR-1914-5p, hsa-miR-877-3p, hsa-miR-149-5p, hsa-miR-29c-3p, hsa-miR-328-3p, hsa-miR-143-3p, hsa-miR-181b-5p, hsa-miR-18a-5p,
hsa-miR-21-5p, hsa-miR-335-5p, hsa-miR-148a-3p, hsa-miR-503-5p, hsa-miR-92b-5p, hsa-miR-223-3p, hsa-miR-361-5p, hsa-miR-205-5p, hsa-miR-98-5p, hsa-miR-222-3p, hsa-miR-20a-5p, hsa-miR-216a-5p, hsa-miR-1910-5p, hsa-miR-19a-3p, hsa-miR-196b-5p, hsa-miR-378a-5p, hsa-miR-224-5p, hsa-miR-1250-5p, hsa-miR-96-5p, hsa-miR-16-5p, hsa-let-7f-5p, hsa-miR-142-3p, hsa-miR-193b-3p, hsa-miR-20a-3p, hsa-miR-324-5p,
hsa-miR-130a-3p, hsa-miR-324-3p, hsa-miR-181c-5p, hsa-miR-484, hsa-miR-15a-5p, hsa-miR-615-3p, hsa-miR-378a-3p, hsa-miR-194-5p, hsa-miR-138-5p, hsa-miR-145-5p, hsa-miR-221-3p, hsa-miR-373-3p, hsa-miR-106a-5p, hsa-miR-29a-3p, hsa-miR-25-3p, hsa-miR-27b-3p, hsa-miR-31-3p, hsa-miR-125b-5p, hsa-miR-1260b, hsa-miR-218-5p, hsa-miR-103a-3p, hsa-miR-18a-3p, hsa-miR-204-5p, hsa-miR-122-5p, hsa-miR-146b-5p,
hsa-miR-140-3p, hsa-miR-125a-5p, hsa-miR-877-5p, hsa-miR-128-3p, hsa-miR-30d-5p, hsa-miR-663a, hsa-miR-191-5p, hsa-miR-195-5p, hsa-miR-483-5p, hsa-miR-330-3p, hsa-miR-215-5p, hsa-miR-766-3p, hsa-miR-4326, hsa-miR-192-5p, hsa-miR-93-5p, hsa-miR-200c-3p, hsa-miR-132-3p, hsa-let-7b-5p, hsa-miR-769-3p, hsa-miR-423-5p, hsa-miR-126-3p, hsa-miR-30a-5p, hsa-miR-217-5p, hsa-miR-550a-3p, hsa-miR-106b-5p,
hsa-miR-455-3p, hsa-miR-141-3p, hsa-let-7a-5p, hsa-miR-181a-5p, hsa-miR-32-5p, hsa-miR-497-5p, hsa-miR-1301-3p, hsa-miR-29b-3p, hsa-miR-30c-5p, hsa-miR-455-5p, hsa-miR-429, hsa-miR-34a-5p, hsa-miR-107, hsa-miR-451a, hsa-miR-10a-5p, hsa-miR-10b-5p, hsa-miR-186-5p, hsa-miR-183-5p, hsa-miR-151a-5p, hsa-miR-130b-3p, hsa-miR-652-3p, hsa-miR-93-3p, hsa-mir-31, hsa-miR-17-5p, hsa-miR-500a-3p,
hsa-miR-99a-5p
